# 3-Methylcrotonyl-CoA carboxylase deficiency

Organism: Homo sapiens
Source: Enrichr library Jensen DISEASES
Set type: genes associated with a disease
Resource: http://diseases.jensenlab.org/

Genes (10):
- ACAD8 (acyl-CoA dehydrogenase family member 8)
- MCCC2 (methylcrotonyl-CoA carboxylase subunit 2)
- ACADM (acyl-CoA dehydrogenase medium chain)
- CGB8 (chorionic gonadotropin subunit beta 8)
- CGB7 (chorionic gonadotropin subunit beta 7)
- MCCC1 (methylcrotonyl-CoA carboxylase subunit 1)
- SLC6A18 (solute carrier family 6 member 18)
- ACADVL (acyl-CoA dehydrogenase very long chain)
- ACADSB (acyl-CoA dehydrogenase short/branched chain)
- HMGCL (3-hydroxy-3-methylglutaryl-CoA lyase)
